Organism: Homo sapiens
Source: ChEA3 tissue library, all tissues
Content: genes co-expressed with the factor in samples of this tissue

Co-expressed genes (300):
SSTR2 CLDN5 RP11-436M15.1 CRABP1 HOXB2 GALP HES3 FST AC026954.6 WNT8A PSMC4 RASL11B ADAM3B NR6A1 CRABP2 FAM110A MAPK10 AC243734.1 RPSAP40 RASGEF1B G6PC3 RP11-115M14.1 NUDT11 RP11-730A19.9 ENPP7P6
RP11-216N14.5 PIR SNAI3 TRIM39-RPP21 PSMB5 RP11-583F2.6 KLHL4 ABHD17AP6 TMEM167A IGDCC4 TAGLN3 HIGD1AP16 SLC35B2 PLK3 C11orf87 RP11-656G20.1 RFX4 BAGE5 ANO3 BTBD3 HOXA2 EXOC8 NSUN5 CSNK1A1P1 LBX1
CCDC160 ENPP7P12 PSMB1 ZNF227 SNRPEP7 TOB2P1 EIF4A3 EIF5A KLHL23 BTBD10P1 FREM2 XXBAC-BCX360G3.2 XXBAC-BPG554J19.2 DRP2 CUZD1 RP11-335F8.2 GAPDHP37 LEFTY2 PLET1 SDK2 TSPAN12 CLNS1AP1 MDK DMRTA1 ALX1
HOXB3 ZNF443 MCRIP2P1 RP11-3K24.3 XXBAC-BPG541D20.6 SPSB4 MEIS3P1 ANKRD35 ABCA1 RP11-262H14.5 EPHA4 MID1 SLCO5A1 ZIC3 PSMC3 MOSPD1 KCNK4 FAM201B DYNC2I2 RP11-80I15.1 MCHR1 SSC4D SLC35A4 GZMM RNASEH1P1
TUBG1 CLIP4 GINS2 PSMC1P8 ANAPC13 FLAD1 TMEM256P2 UBE2D3 TMED1 CHIC1 TSPAN6 HMGN2P18 PTCHD4 RP11-263K4.1 TLX3 RP11-402P6.12 TERF1P1 G3BP1 SIX4 CNTNAP3P2 BTBD17 KICS2 PFN1P10 MT-ND4L SLC35B3
THNSL1 FASTKD3 RGS16 AC004556.1 BARX1 SLC25A46 USP17L7 RPSAP74 JKAMP RP11-627K11.3 EPHA7 PSMD4 DLL3 RP11-569A2.2 PDIA3 CCDC87 NGFR AC022210.2 RP11-69M1.4 PRPF31 KIAA1755 RP1-153P14.3 MFAP2 GSX1 PSMB6
LYARP1 HSD17B1 COX5BP6 RPL18A SCAF11 GEMIN7 TIGD6 RP11-561N12.2 CACNA1B HYAL2 PHB1 RP11-646D13.1 FAM117A CLEC10A RP4-700A9.1 SNRNP40 KLHL14 SRP14 KRT17P4 TPGS1 PSMB3 RP11-641A6.5 SNRPCP9 CNPY2 GREB1L
IGFBP2 TDG RP4-592A1.2 RP11-101E5.7 PSMD10 ARL6 HES6 API5 CD320 ANKRD53 E2F1 RP11-286H14.4 KB-1205A7.1 PAPOLG BFSP2 GLMN TXNP6 SLC75A1 USP11 SNRPE MRPL38 DUX4L28 CCDC47 APEX1 CYC1
C19orf81 GPN3 VDAC3P1 HEXIM2 TXNRD2 PKMP2 SLC22A10 CCT7 KRT18P33 AC016753.1 MGAT2 PSMD14 SPATC1L CHMP6 SCB-64M4.1 PSMC5 NPM1P34 BTF3P8 C21orf91 AMD1 RP3-486I3.4 TCN2 FAM86FP HARS1 NEUROG1
ESPNP FBXO16 ALG1L1P ARID4B RBP1 TMEM128 RPL7AP66 SIVA1 MRPS7 ARL16 AF196972.3 FBXO28 PSMA2P2 RP11-598P20.5 PSMD11 IFT80 KLHL12 PAPLN BTF3P9 GHITM RP11-355O1.7 MAPK6P4 KYAT3 RP4-559A3.7 RP11-641C17.1
FBXL15 TBX19 GNAI3 AIF1L GAL3ST3 RP11-497H16.5 PSMD1 GNPDA1 IQCF1 MEST WTAPP1 BYSL VCP YWHAE CENPV MED28 PRMT6 SCAMP2 MAPK6 GALNT16 NT5C3B SNRPCP10 EXOSC5 ABT1 WDR77
MRPL14 POLRMTP1 PSMA3 KLHDC2 HSPA1L MRPS14 NME3 RPUSD2 PSMA2 PRAMENP TUBB4AP1 PCBP3 GMNN RP11-307I14.2 NUBP2 RP11-109P14.8 RP11-15B17.2 ZNF286A RPSAP12 BDH2 BTBD10 HS6ST2 CAP1P2 KBTBD3 RP11-1259L22.2

Transcription factor: HOXB1 (homeobox B1)
